Phenotype: increased prostate gland dorsolateral lobe weight
Species: Mus musculus
Database: Mouse Genome Informatics, Mammalian Phenotype annotations of single-gene genotypes
Description: increase in the average weight of the rodent prostate lobe that lies in the triangular area between urethra and seminal vesicle
Identifier: MP:0031368
Synonyms: increased DLP weight; increased dorsolateral prostate lobe weight
Parent terms: is a abnormal prostate gland weight; is a enlarged prostate gland dorsolateral lobe

Genes whose perturbation gives this phenotype (1):
- Cyp19a1 (cytochrome P450, family 19, subfamily a, polypeptide 1): Cyp19a1<tm1Esi>/Cyp19a1<tm1Esi> PMID:11356695
